GO term: ventral spinal cord interneuron fate commitment
Species: Canis lupus familiaris
Database: Gene Ontology annotations
Description: The process in which the developmental fate of a cell becomes restricted such that it will develop into a ventral spinal cord interneuron. Ventral spinal cord interneurons are cells located in the ventral portion of the spinal cord that transmit signals between sensory and motor neurons and are required for reflexive responses.
Identifier: GO:0060579
Parent terms: is a neuron fate commitment; is a cell fate commitment involved in pattern specification; part of spinal cord dorsal/ventral patterning; part of ventral spinal cord interneuron differentiation
Aspect: biological process
Evidence codes: IEA electronic annotation

Genes annotated directly (2):
- ASCL1 (achaete-scute family bHLH transcription factor 1): involved in, IEA
- DLL4 (delta like canonical Notch ligand 4): involved in, IEA
